microRNA set: GO2000648 positive regulation of stem cell proliferation
Species: Mus musculus
Database: miEAA, miRWalk GO mature

microRNAs (7):
mmu-let-7b-5p mmu-miR-137-3p mmu-miR-153-3p mmu-miR-196a-5p mmu-miR-340-5p mmu-miR-363-3p mmu-miR-425-5p
